Set: Hematocrit procedure
Species: Homo sapiens
Database: Enrichr library DisGeNET
Set type: genes associated with a disease
Resource: https://www.disgenet.org

Genes (100):
A4GALT ABCA6 ACMSD AFF1 ARHGEF40 ATP2B1 BAZ1B BCAS3 CACNA1C CERT1 CLDN14 DCDC1 DENND2B DNAH2 EGLN1 EGLN2 EHMT2 ESR2 FADS1 FCGR2A FTO G6PD GCKR GLIS3 GMDS
GNB2 GPANK1 GPRC5A HBB HFE HK1 HNF4A HYDIN IFI16 ITPK1 KIF1B KLF7 KLHL29 L3MBTL3 LINC02210-CRHR1 LIPC LUC7L MAML3 MARK4 MECOM MIR4435-2HG MITF MPP1 MTX1 MYRF
NPRL3 NRG4 NYAP1 PFAS PFKM PLCG1 PNPLA3 POLK PPARG PRDM16 PRKAG2 PRKAR1B PRKCE PROX1 PRRC2A PRRG2 PVT1 PXK RANBP10 RGS14 RREB1 SBF2 SEMA5B SH2B3 SHROOM3
SIK3 SIM2 SLC30A3 SMAD7 SNRPA STAB1 STK36 SUGP1 TCF7L2 TEX41 TFCP2L1 TFR2 TMPRSS6 TNFRSF13B TRPS1 VAV2 VEGFA VMP1 WHR1 WNT7B ZC3H4 ZCCHC8 ZFHX3 ZFPM1 ZYG11A
